PAXBP1
Homo sapiens, Harmonizome dataset Pathway Commons Protein-Protein Interactions

PAX3 and PAX7 binding protein 1. This gene encodes a protein that may bind to GC-rich DNA sequences, which suggests its involvement in the regulation of transcription. Alternative splicing of this gene results in multiple transcript variants. [provided by RefSeq, Jun 2009] (NCBI Entrez Gene Database, 94104)

Link: http://www.ncbi.nlm.nih.gov/gene/94104
Set type: interacting protein
Association: protein-protein associations from low-throughput or high-throughput protein-protein interaction data
Measurement: association by data aggregation

Genes (185):
AAR2, ACIN1, ADNP, AGPS, AIFM1, AKAP8, AKAP8L, AQR, ATAD2, ATG2B, ATP2A3, BAG2, BAZ1B, BCAS2, BCLAF1, BDH1, BMI1, C11orf58, C9orf78, CAD, CALU, CCDC12, CCT3, CCT4, CD2BP2,
CDC40, CDC5L, CEBPZ, CHERP, CLPB, CPT1A, CRNKL1, CWC15, DDX20, DDX23, DDX27, DHX15, DHX35, DHX38, DICER1, DKC1, DNAJA1, DNAJA2, DNAJA3, DNAJB11, DNAJB2, DNAJB6, DNTTIP2, EAPP, EBNA1BP2,
ECD, EFTUD2, ERLIN2, ETV5, GCFC2, GCN1, GEMIN2, GEMIN4, H1-10, H3C2, HDAC11, HEATR1, HHIP, HJURP, HOMER1, HOMER3, HSD17B12, HUWE1, IGF2BP3, IK, IKZF1, ISY1, KDM1A, LSM4, MAIP1,
MCCC2, MDN1, MLF2, MSH6, MYCBP2, NAA38, NCDN, NDUFA10, NOP2, NOP56, NUDCD1, NUP133, NUP153, NUP85, NUP93, NUP98, OBI1, PDCD11, PES1, PHIP, PLRG1, PML, PNN, POLR2A, POLR2B,
PPAN, PPIE, PPIH, PPIL1, PPP6R1, PPP6R3, PRKDC, PRPF19, PRPF31, PRPF6, PRPF8, RB1, RBM12B-AS1, RBM14, RBM22, RBM28, RBM34, RBM5, RCN1, RCN2, RCOR2, RIF1, RRP12, RSRC1, RUNX1,
RUVBL1, RUVBL2, SAAL1, SART1, SEC16A, SF3A1, SF3A2, SF3B1, SF3B2, SF3B3, SF3B4, SLC25A42, SMAD2, SMC1A, SMC3, SMC4, SMN2, SNRNP200, SNRNP27, SNRNP40, SNRPB, SNRPD1, SNRPD2, SNRPD3, SNRPE,
SNRPG, SNU13, SNW1, SON, SRRM2, STAG1, SUGT1, SUMO2, SYF2, SYNE2, TERF2, TFIP11, THRAP3, TSSC4, TTC27, TTF2, UBC, UBR5, USP39, UTP14A, UTP18, UTP4, UTP6, WDR33, WDR36,
WDR74, WRNIP1, XAB2, YBX2, YBX3, YLPM1, ZFR, ZMYM2, ZNF326, ZNHIT2
